Organism: Homo sapiens
Source: miEAA, miRTarBase mature

microRNAs (1):
hsa-miR-132-3p

microRNA set: KRTAP4-11
